ITIH6 (Homo sapiens): relations recorded in MSigDB transcription factor motif sets

ITIH6 has its expression controlled by DBP; FOXA1; FOXF2; HOXA4; PAX4; ZEB1.